Organism: Homo sapiens
Source: Enrichr library lncHUB lncRNA Co-Expression
Set type: genes whose expression correlates most with the named gene across public RNA-seq samples
Resource: https://amp.pharm.mssm.edu/lnchub/

Genes (100):
A1CF, ABCA6, ABCC6, ACMSD, ADAM20, AGBL3, ANKAR, ANKRD30A, ANKRD36, ANKRD36B, ANKRD61, ANO6, ART4, BHMT2, BLTP1, BRWD1, C11orf65, C5, CCDC7, CYB5A, DIP2C-AS1, DNAH14, EHHADH, F5, FAM240A,
FNIP1, GPR52, HAAO, HGD, HJV, HNMT, HPS3, IGFBP1, IGSF23, INSIG2, INSR, KANSL1L, KIAA0825, LYZL1, MAP3K2, MAT1A, MBD5, MBNL3, MLYCD, MON2, NEDD4, NOTCH2NLA, NPHP3-ACAD11, NR1H4, NR1I3,
NUDT13, OR13G1, OR14A2, OR1D2, PAH, PBOV1, PCBD2, PLG, POU5F2, PROC, RC3H1, RIDA, RORA, SEPSECS, SERPINF2, SHPRH, SLC17A4, SLC2A2, SLC37A4, SLC41A2, SLC5A9, SLC60A2, STXBP4, TAS2R13, TAS2R19,
TAS2R20, TAS2R3, TAS2R30, TAS2R31, TAS2R4, TAS2R46, TAS2R50, TLCD4, TM4SF18, TMED5, TOR1AIP2, ULK4, VPS13B, WASHC4, ZBED6, ZBTB20, ZBTB37, ZNF460, ZNF546, ZNF587B, ZNF611, ZNF717, ZNF782, ZNF790, ZNF91

Gene list: LINC01832
